# cellular response to cytokine stimulus

Organism: Arabidopsis thaliana
Source: Gene Ontology annotations
Aspect: biological process
Evidence codes: IDA direct assay

Any process that results in a change in state or activity of a cell (in terms of movement, secretion, enzyme production, gene expression, etc.) as a result of a cytokine stimulus.

Genes annotated directly (1):
- KNAT3 (homeobox protein knotted-1-like 3): acts upstream of or within, IDA PMID:19704797

Identifier: GO:0071345
Parent terms: is a response to cytokine
